Organism: Homo sapiens
Source: CellMarker 2.0
Tissue: Choroid
Condition: normal

Marker genes (3):
- ICAM2 (intercellular adhesion molecule 2): experiment (PMID 31712411)
- CD34 (CD34 molecule): experiment (PMID 31712411)
- VWF (von Willebrand factor): experiment (PMID 31712411)

Cell type: Endothelial cell, Choroid
Cell Ontology: CL:0000115
Papers: Single-cell transcriptomics of the human retinal pigment epithelium and choroid in health and macular degeneration. Proceedings of the National Academy of Sciences of the United States of America 2019 (PMID 31712411)
